Gene list: Glial Cell Undefined Human
Species: Homo sapiens
Database: Enrichr library CellMarker 2024
Set type: marker genes of a cell type
Resource: http://bio-bigdata.hrbmu.edu.cn/CellMarker/

Genes (9):
- CD44 (CD44 molecule (IN blood group))
- CD68 (CD68 molecule)
- CXCR4 (C-X-C motif chemokine receptor 4)
- FABP7 (fatty acid binding protein 7)
- FGFR3 (fibroblast growth factor receptor 3)
- GFAP (glial fibrillary acidic protein)
- MBL2 (mannose binding lectin 2)
- PTPRC (protein tyrosine phosphatase receptor type C)
- S100A1 (S100 calcium binding protein A1)
